ICD10:D649
Homo sapiens, DISEASES (Jensen lab), knowledge channel; confidence from 1 to 5

Genes annotated directly: confidence 4, UniProtKB-KW (30):
BPGM, ACSL4, PIEZO1, CD59, KCNE5, GSS, AK1, RHAG, ALDOA, AMMECR1, ATP11C, PGK1, VPS4A, RPS15A, EPB41, KCNN4, CPOX, TPI1, GSR, HEATR3, SLC2A1, HK1, RPL35, ADA, SLC19A1,
RPL18, GCLC, G6PD, LPIN2, GPI

Genes annotated directly: confidence 5, MedlinePlus | confidence 4, UniProtKB-KW (53):
- KLF1 (KLF transcription factor 1)
- RPL35A (ribosomal protein L35a)
- RPS17 (ribosomal protein S17)
- FANCC (FA complementation group C)
- FANCG (FA complementation group G)
- RPS26 (ribosomal protein S26)
- SPTB (spectrin beta, erythrocytic)
- HBA1 (hemoglobin subunit alpha 1)
- CDIN1 (CDAN1 interacting nuclease 1)
- FANCA (FA complementation group A)
- MAD2L2 (mitotic arrest deficient 2 like 2)
- RPS7 (ribosomal protein S7)
- FANCE (FA complementation group E)
- SLC4A1 (solute carrier family 4 member 1 (Diego blood group))
- FANCF (FA complementation group F)
- RPL15 (ribosomal protein L15)
- RPL26 (ribosomal protein L26)
- PALB2 (partner and localizer of BRCA2)
- FANCD2 (FA complementation group D2)
- RAD51 (RAD51 recombinase)
- PKLR (pyruvate kinase L/R)
- RPS10 (ribosomal protein S10)
- SEC23B (SEC23 homolog B, COPII component)
- FANCI (FA complementation group I)
- GATA1 (GATA binding protein 1)
- RACGAP1 (Rac GTPase activating protein 1)
- ERCC4 (ERCC excision repair 4, endonuclease catalytic subunit)
- ANK1 (ankyrin 1)
- SLX4 (SLX4 structure-specific endonuclease subunit)
- RPS19 (ribosomal protein S19)
- RPS27 (ribosomal protein S27)
- BRIP1 (BRCA1 interacting DNA helicase 1)
- EPB42 (erythrocyte membrane protein band 4.2)
- RPL27 (ribosomal protein L27)
- SPTA1 (spectrin alpha, erythrocytic 1)
- RPL5 (ribosomal protein L5)
- HBA2 (hemoglobin subunit alpha 2)
- RAD51C (RAD51 paralog C)
- FANCB (FA complementation group B)
- XRCC2 (X-ray repair cross complementing 2)
- RFWD3 (ring finger and WD repeat domain 3)
- BRCA1 (BRCA1 DNA repair associated)
- UBE2T (ubiquitin conjugating enzyme E2 T)
- BRCA2 (BRCA2 DNA repair associated)
- FANCL (FA complementation group L)
- HBB (hemoglobin subunit beta)
- TSR2 (TSR2 ribosome maturation factor)
- KIF23 (kinesin family member 23)
- RPL11 (ribosomal protein L11)
- RPS28 (ribosomal protein S28)
- RPS29 (ribosomal protein S29)
- CDAN1 (codanin 1)
- RPS24 (ribosomal protein S24)

Genes annotated directly: confidence 5, MedlinePlus (12):
ABCB7, ALAS2, AMN, ATRX, CUBN, FAAP100, FANCM, RPL31, RPL36, RPS15, RPS27A, TRNT1
